# Mitochondrial Electron Transport Chain Deficiencies

Organism: Homo sapiens
Source: Enrichr library GeDiPNet 2023
Set type: genes associated with a disease
Resource: http://gedipnet.bicnirrh.res.in/

Genes (9):
- FOXRED1 (FAD dependent oxidoreductase domain containing 1)
- MGME1 (mitochondrial genome maintenance exonuclease 1)
- MPV17 (mitochondrial inner membrane protein MPV17)
- NOL3 (nucleolar protein 3)
- NOS2 (nitric oxide synthase 2)
- NUBPL (NUBP iron-sulfur cluster assembly factor, mitochondrial)
- POLG (DNA polymerase gamma, catalytic subunit)
- SCO1 (synthesis of cytochrome C oxidase 1)
- SOD2 (superoxide dismutase 2)
